Organism: Caenorhabditis elegans
Source: WormBase development annotations

Genes expressed at this stage: WBPaper00040986 (102):
elt-1, hlh-1, saeg-2, pros-1, glp-1, elt-6, hmg-1.2, R144.3, ceh-6, mml-1, ceh-21, his-72, ceh-16, mir-57, egl-27, pha-4, vab-7, cwn-1, nhr-79, nhr-67, T22C8.3, mel-28, dmd-4, lin-1, moe-3,
sdz-28, ref-2, hnd-1, unc-130, tbx-38, sma-9, ceh-41, hlh-3, rad-54.L2, eef-1A.1, F21D5.9, alr-1, nfyb-1, pgp-3, isw-1, dpy-31, zip-8, attf-4, lin-32, hlh-26, ref-1, sup-37, nhr-69, tbx-11, ceh-36,
tbx-8, nhr-23, lin-26, pgp-2, mnm-2, tlp-1, egl-5, sdz-38, tbx-35, gadr-1, F16B12.6, nhr-49, attf-2, dsl-1, mep-1, ceh-43, C25D7.10, fkh-4, swsn-7, rbm-26, tps-2, myrf-2, nhr-68, zip-9, madf-10,
C50F7.5, nhr-2, cep-1, nhr-171, elt-2, lin-13, ges-1, dhhc-10, tbx-37, nob-1, lsy-27, tbx-9, lgmn-1, cnd-1, cdc-5L, dpl-1, eor-1, nhr-57, die-1, hlh-16, B0310.2, lir-2, ceh-32, nhr-25, pal-1,
mab-5, pbrm-1

Life stage: 231 min post first-cleavage Ce
The time period encompassing the 231st minute post first cleavage at 20 Centigrade with respect to Sulston's lineage tree.
Identifier: WBls:0000342
Parent terms: is a occurrent; is a C. elegans life stage occurring during gastrulation; part of gastrulating embryo Ce
